Gene list: Hepatoblastoma
Species: Homo sapiens
Database: Harmonizome dataset CTD Gene-Disease Associations
Link: http://ctdbase.org/detail.go?type=disease&acc=MESH:D018197
Set type: disease
Association: gene-disease associations by manual literature curation
Measurement: association by literature curation

Genes (13):
- TGFA (transforming growth factor alpha)
- PCNA (proliferating cell nuclear antigen)
- IGF2 (insulin like growth factor 2)
- CTNNB1 (catenin beta 1)
- MGMT (O-6-methylguanine-DNA methyltransferase)
- EGR1 (early growth response 1)
- LGALS3BP (galectin 3 binding protein)
- DDIT3 (DNA damage inducible transcript 3)
- MALAT1 (metastasis associated lung adenocarcinoma transcript 1)
- MAF (MAF bZIP transcription factor)
- S100A10 (S100 calcium binding protein A10)
- UGDH (UDP-glucose 6-dehydrogenase)
- UNG (uracil DNA glycosylase)
